# box H/ACA snoRNP complex

Organism: Caenorhabditis elegans
Source: Gene Ontology annotations
Aspect: cellular component
Evidence codes: IBA biological aspect of ancestor

A box H/ACA small nucleolar ribonucleoprotein complex located in the nucleolus that catalyzes pseudouridylation of ribosomal RNA residues. The complex is composed of four different core proteins that assemble onto a H/ACA guide RNA scaffold that identifies specific uridines in rRNA for modification during ribosome synthesis.

Genes annotated directly: part of, IBA (4):
Y48A6B.3 nola-3 dkc-1 garr-1

Identifier: GO:0031429
Synonyms: box H/ACA small nucleolar ribonucleoprotein complex; box H/ACA snoRNP pseudouridylase complex
Parent terms: is a box H/ACA RNP complex; is a nuclear protein-containing complex; is a catalytic complex; part of nucleolus
